Organism: Homo sapiens
Source: Harmonizome dataset HMDB Metabolites of Enzymes
Set type: metabolite
Association: protein-metabolite associations by manual literature curation
Measurement: association by literature curation

Genes (34):
- APOA1 (apolipoprotein A1)
- APOA4 (apolipoprotein A4)
- APOA5 (apolipoprotein A5)
- APOB (apolipoprotein B)
- APOC3 (apolipoprotein C3)
- APOE (apolipoprotein E)
- CD36 (CD36 molecule (CD36 blood group))
- CEL (carboxyl ester lipase)
- CES1 (carboxylesterase 1)
- CETP (cholesteryl ester transfer protein)
- CPT1A (carnitine palmitoyltransferase 1A)
- CPT1B (carnitine palmitoyltransferase 1B)
- CPT2 (carnitine palmitoyltransferase 2)
- DGAT1 (diacylglycerol O-acyltransferase 1)
- DGAT2 (diacylglycerol O-acyltransferase 2)
- LIPA (lipase A, lysosomal acid type)
- LIPC (lipase C, hepatic type)
- LIPE (lipase E, hormone sensitive type)
- LIPF (lipase F, gastric type)
- LIPG (lipase G, endothelial type)
- LPL (lipoprotein lipase)
- MGLL (monoglyceride lipase)
- MOGAT1 (monoacylglycerol O-acyltransferase 1)
- MOGAT2 (monoacylglycerol O-acyltransferase 2)
- MOGAT3 (monoacylglycerol O-acyltransferase 3)
- MTTP (microsomal triglyceride transfer protein)
- P4HB (prolyl 4-hydroxylase subunit beta)
- PLB1 (phospholipase B1)
- PNLIP (pancreatic lipase)
- PNLIPRP1 (pancreatic lipase related protein 1)
- PNLIPRP2 (pancreatic lipase related protein 2 (gene/pseudogene))
- PNPLA3 (patatin like domain 3, 1-acylglycerol-3-phosphate O-acyltransferase)
- PNPLA4 (patatin like domain 4, phospholipase and triacylglycerol lipase)
- SLC27A1 (solute carrier family 27 member 1)

Set: TG(16:0/18:3(9Z,12Z,15Z)/22:5(7Z,10Z,13Z,16Z,19Z))
Link: http://www.hmdb.ca/metabolites/HMDB44498
